# type 2 angiotensin receptor binding

Organism: Sus scrofa
Source: Gene Ontology annotations
Aspect: molecular function
Evidence codes: IEA electronic annotation

Binding to a type 2 angiotensin receptor.

Genes annotated directly (1):
- AGT (angiotensinogen): enables, IEA

Identifier: GO:0031703
Synonyms: AT2 receptor binding
Parent terms: is a angiotensin receptor binding
